# DNA polymerase activity

Organism: Sus scrofa
Source: Gene Ontology annotations
Aspect: molecular function
Evidence codes: IEA electronic annotation

Catalysis of the reaction: a 2'-deoxyribonucleoside 5'-triphosphate + DNA(n) = diphosphate + DNA(n+1).

Genes annotated directly: enables, IEA (8):
- DNTT (DNA nucleotidylexotransferase)
- POLB (DNA polymerase beta)
- POLD1 (DNA polymerase delta 1, catalytic subunit)
- POLE (DNA polymerase epsilon, catalytic subunit)
- POLL (DNA polymerase lambda)
- POLM (DNA polymerase mu)
- REV1 (REV1 DNA directed polymerase)
- TERT (telomerase reverse transcriptase)

Further genes annotated to more specific terms (160):
A0A286ZRE0, A0A286ZY75, A0A287A0G8, A0A287A798, A0A287AFM3, A0A287BLG7, A0A5G2Q7G9, A0A5G2Q7N4, A0A5G2Q8M2, A0A5G2Q8Q7, A0A5G2Q8T6, A0A5G2Q8W9, A0A5G2QAV7, A0A5G2QBF5, A0A5G2QCQ1, A0A5G2QDF7, A0A5G2QES8, A0A5G2QFD3, A0A5G2QFP6, A0A5G2QFW4, A0A5G2QGT0, A0A5G2QH26, A0A5G2QHU8, A0A5G2QI76, A0A5G2QKQ6,
A0A5G2QLI8, A0A5G2QMT4, A0A5G2QN05, A0A5G2QNB1, A0A5G2QNC9, A0A5G2QNG2, A0A5G2QNM1, A0A5G2QNP1, A0A5G2QQ32, A0A5G2QQL0, A0A5G2QQR4, A0A5G2QQW9, A0A5G2QRR1, A0A5G2QSJ9, A0A5G2QTW4, A0A5G2QUM5, A0A5G2QUW0, A0A5G2QUX1, A0A5G2QW00, A0A5G2QWM1, A0A5G2QXQ4, A0A5G2QXR6, A0A5G2QXT9, A0A5G2QY93, A0A5G2QYL1,
A0A5G2QZG6, A0A5G2QZJ7, A0A5G2QZP3, A0A5G2R009, A0A5G2R0S8, A0A5G2R1Q6, A0A5G2R1T9, A0A5G2R2Q6, A0A5G2R350, A0A5G2R364, A0A5G2R3D3, A0A5G2R4Q3, A0A5G2R4Q9, A0A5G2R5W2, A0A5G2R626, A0A5G2R6E3, A0A5G2R6T8, A0A5G2R6Z9, A0A5G2R707, A0A5G2R895, A0A5G2R9K1, A0A5G2R9L0, A0A5G2RA61, A0A5G2RAC5, A0A5G2RB03,
A0A5G2RBF5, A0A5G2RBJ7, A0A5G2RC19, A0A5G2RDC0, A0A5G2RDI1, A0A5G2RF97, A0A5G2RFW3, A0A5G2RG92, A0A5G2RH70, A0A5G2RKG6, A0A5G2RKI7, A0A5G2RLG7, A0A5G2RLT5, A0A5G2RM13, A0A5G2RN55, A0A8D0TMC6, A0A8D1EXQ9, A0A8D2BY88, A0A8W4F7Y8, A0A8W4F805, A0A8W4F853, A0A8W4F8C8, A0A8W4F9H2, A0A8W4FA51, A0A8W4FAI1,
A0A8W4FBV6, A0A8W4FC41, A0A8W4FCA6, A0A8W4FCE3, A0A8W4FCI1, A0A8W4FD24, A0A8W4FD71, A0A8W4FDC4, A0A8W4FEB8, A0A8W4FET2, A0A8W4FEX5, A0A8W4FEX9, A0A8W4FFF9, A0A8W4FG91, A0A8W4FGJ4, A0A8W4FGW0, A0A8W4FHS6, A0A8W4FIT4, A0A8W4FIW5, A0A8W4FIY6, A0A8W4FJ76, A0A8W4FJA8, A0A8W4FJC3, A0A8W4FJX2, A0A8W4FKB9,
A0A8W4FKK6, A0A8W4FKL6, A0A8W4FKT9, A0A8W4FKW2, A0A8W4FLV3, A0A8W4FM17, A0A8W4FMW3, A0A8W4FND5, A0A8W4FNM3, A0A8W4FNX0, A0A8W4FPK4, A0A8W4FPM8, A0A8W4FPX5, A0A8W4FQI4, A0A8W4FR61, A0A8W4FR79, A0A8W4FRK0, DKC1, F8S321, POLA1, POLD3, POLD4, POLG, POLG2, POLH,
POLI, POLK, POLN, POLQ, PRIMPOL, PTGES3, REV3L, TEP1, TERF1, TERF2

Identifier: GO:0034061
Parent terms: is a nucleotidyltransferase activity; is a catalytic activity, acting on DNA
Child terms with annotated genes: DNA-directed DNA polymerase activity (155); DNA nucleotidylexotransferase activity (1); RNA-directed DNA polymerase activity (150)
